Organism: Homo sapiens
Source: Harmonizome dataset PFOCR Pathway Figure Associations 2024
Set type: pathway
Association: protein-pathway associations extracted from figures in published literature
Measurement: association by literature curation

Genes (14):
- CHGA (chromogranin A)
- CYP51A1 (cytochrome P450 family 51 subfamily A member 1)
- DHCR7 (7-dehydrocholesterol reductase)
- FDFT1 (farnesyl-diphosphate farnesyltransferase 1)
- FDPS (farnesyl diphosphate synthase)
- HMGCR (3-hydroxy-3-methylglutaryl-CoA reductase)
- IDI1 (isopentenyl-diphosphate delta isomerase 1)
- LSS (lanosterol synthase)
- MVD (mevalonate diphosphate decarboxylase)
- MVK (mevalonate kinase)
- NSDHL (NAD(P) dependent 3-beta-hydroxysteroid dehydrogenase NSDHL)
- PMVK (phosphomevalonate kinase)
- SC5D (sterol-C5-desaturase)
- SQLE (squalene epoxidase)

Gene set: PMC2825767__F2
Adrenal cholesterol biosynthesis pathway gene expression is globally underexpressed in the Chga knockout mouse (Pathway Figure Optical Character Recognition, )
Study: PMC2825767
Link: https://pfocr.wikipathways.org/figures/PMC2825767__F2.html
